Kaposi sarcoma-associated herpesvirus infection (part 2 of 2)
Homo sapiens, miEAA, KEGG mature

microRNAs, continued:
hsa-miR-320a-3p, hsa-miR-3064-3p, hsa-miR-490-5p, hsa-miR-3975, hsa-miR-3689f, hsa-miR-5696, hsa-miR-377-3p, hsa-miR-3167, hsa-miR-3609, hsa-miR-1253, hsa-miR-1292-3p, hsa-miR-6790-5p, hsa-miR-5700, hsa-miR-3180-5p, hsa-miR-5196-3p, hsa-miR-2681-5p, hsa-miR-3667-5p, hsa-miR-4793-3p, hsa-miR-3151-5p, hsa-miR-4709-3p, hsa-miR-4322, hsa-miR-24-3p, hsa-miR-4694-5p, hsa-miR-6730-5p, hsa-miR-21-5p,
hsa-miR-3163, hsa-let-7a-2-3p, hsa-miR-548ae-3p, hsa-miR-6080, hsa-miR-4266, hsa-miR-6749-5p, hsa-miR-146b-5p, hsa-miR-4755-3p, hsa-miR-449b-5p, hsa-miR-676-5p, hsa-miR-6515-5p, hsa-miR-149-5p, hsa-miR-635, hsa-miR-4450, hsa-miR-6839-5p, hsa-miR-3166, hsa-miR-6879-3p, hsa-miR-124-3p, hsa-miR-3668, hsa-miR-4675, hsa-miR-488-3p, hsa-miR-4446-5p, hsa-miR-6820-5p, hsa-miR-4735-3p, hsa-miR-4714-3p,
hsa-miR-520f-3p, hsa-miR-486-5p, hsa-miR-519b-3p, hsa-miR-3619-5p, hsa-miR-6866-5p, hsa-miR-1243, hsa-miR-6076, hsa-miR-5692c, hsa-miR-600, hsa-miR-6737-3p, hsa-miR-7977, hsa-miR-599, hsa-miR-1284, hsa-miR-4296, hsa-miR-8082, hsa-miR-6782-3p, hsa-miR-362-3p, hsa-miR-146a-5p, hsa-miR-500b-3p, hsa-miR-6819-5p, hsa-miR-6888-5p, hsa-miR-373-3p, hsa-miR-7159-3p, hsa-miR-148b-3p, hsa-miR-494-3p,
hsa-miR-516a-5p, hsa-miR-4789-3p, hsa-miR-6855-3p, hsa-miR-939-5p, hsa-miR-181c-5p, hsa-miR-936, hsa-miR-4657, hsa-miR-646, hsa-miR-4654, hsa-miR-186-5p, hsa-miR-744-3p, hsa-miR-3189-5p, hsa-miR-7160-5p, hsa-let-7d-5p, hsa-miR-6870-3p, hsa-miR-873-3p, hsa-miR-579-3p, hsa-miR-374b-5p, hsa-miR-548am-3p, hsa-miR-380-5p, hsa-miR-4760-5p, hsa-miR-139-3p, hsa-miR-7855-5p, hsa-miR-1303, hsa-miR-1288-5p,
hsa-miR-5579-3p, hsa-miR-10a-5p, hsa-miR-1321, hsa-miR-105-5p, hsa-miR-367-5p, hsa-miR-1226-5p, hsa-miR-378d, hsa-miR-4524b-5p, hsa-miR-6879-5p, hsa-miR-296-5p, hsa-miR-6516-3p, hsa-miR-6834-5p, hsa-miR-1273h-5p, hsa-miR-2682-3p, hsa-miR-548ad-5p, hsa-let-7a-3p, hsa-miR-519b-5p, hsa-miR-6799-5p, hsa-miR-4281, hsa-miR-642b-5p, hsa-miR-6792-3p, hsa-miR-143-3p, hsa-miR-141-3p, hsa-miR-2117, hsa-miR-891a-5p,
hsa-miR-3155a, hsa-miR-1468-5p, hsa-miR-4642, hsa-let-7e-5p, hsa-miR-4253, hsa-miR-99b-3p, hsa-miR-3153, hsa-miR-6782-5p, hsa-miR-4784, hsa-miR-625-3p, hsa-miR-4297, hsa-miR-512-5p, hsa-miR-3128, hsa-miR-601, hsa-miR-4325, hsa-miR-638, hsa-miR-6780b-5p, hsa-miR-4724-5p, hsa-miR-548e-3p, hsa-miR-26b-5p, hsa-miR-3149, hsa-miR-4770, hsa-miR-642a-5p, hsa-miR-532-3p, hsa-miR-499a-3p,
hsa-miR-6794-5p, hsa-miR-6506-5p, hsa-miR-4311, hsa-miR-3194-3p, hsa-miR-3690, hsa-miR-3065-3p, hsa-let-7c-5p, hsa-miR-3924, hsa-miR-3176, hsa-miR-548au-5p, hsa-miR-3120-5p, hsa-miR-1245b-3p, hsa-miR-6081, hsa-miR-4270, hsa-miR-516a-3p, hsa-miR-633, hsa-miR-938, hsa-miR-6124, hsa-miR-624-3p, hsa-miR-6796-5p, hsa-miR-3680-3p, hsa-miR-2113, hsa-miR-605-5p, hsa-miR-4527, hsa-miR-6134,
hsa-miR-569, hsa-miR-34a-3p, hsa-miR-548bb-5p, hsa-miR-6868-3p, hsa-miR-1245b-5p, hsa-miR-411-5p, hsa-miR-3908, hsa-miR-8071, hsa-miR-4726-3p, hsa-miR-1180-5p, hsa-miR-6871-3p, hsa-miR-6887-3p, hsa-miR-6752-5p, hsa-miR-23a-3p, hsa-miR-6876-3p, hsa-miR-526a-5p, hsa-miR-4781-3p, hsa-miR-558, hsa-miR-632, hsa-miR-18a-3p, hsa-miR-589-3p, hsa-miR-4505, hsa-miR-1-3p, hsa-miR-577, hsa-miR-3159,
hsa-miR-3689a-5p, hsa-miR-1178-5p, hsa-miR-6778-5p, hsa-miR-5693, hsa-miR-425-5p, hsa-miR-512-3p, hsa-miR-450a-2-3p, hsa-miR-103b, hsa-miR-7854-3p, hsa-miR-6720-3p, hsa-miR-8089, hsa-miR-153-5p, hsa-miR-6887-5p, hsa-miR-3199, hsa-miR-548u, hsa-miR-708-5p, hsa-miR-1295b-5p, hsa-miR-4795-3p, hsa-miR-4729, hsa-miR-496, hsa-miR-3976, hsa-miR-3137, hsa-miR-340-5p, hsa-miR-671-5p, hsa-miR-4538,
hsa-miR-593-5p, hsa-miR-920, hsa-miR-224-3p, hsa-miR-7853-5p, hsa-miR-5196-5p, hsa-miR-5584-5p, hsa-miR-6508-5p, hsa-miR-450a-5p, hsa-miR-4310, hsa-miR-551b-5p, hsa-miR-382-5p, hsa-miR-1185-1-3p, hsa-miR-5010-3p, hsa-miR-618, hsa-miR-654-3p, hsa-miR-6737-5p, hsa-miR-6885-5p, hsa-miR-5002-5p, hsa-miR-16-2-3p, hsa-miR-125a-5p, hsa-miR-106a-5p, hsa-miR-510-3p, hsa-miR-188-5p, hsa-miR-34c-3p, hsa-miR-548x-3p,
hsa-miR-548ax, hsa-miR-1294, hsa-miR-363-5p, hsa-miR-6791-5p, hsa-miR-548x-5p, hsa-miR-1470, hsa-miR-1252-3p, hsa-miR-6874-5p, hsa-miR-588, hsa-miR-345-5p, hsa-miR-1277-5p, hsa-miR-642a-3p, hsa-miR-4524b-3p, hsa-miR-514a-3p, hsa-miR-548aw, hsa-miR-548ac, hsa-miR-6512-5p, hsa-miR-4707-3p, hsa-miR-92a-3p, hsa-miR-548d-5p, hsa-miR-302b-5p, hsa-miR-615-5p, hsa-miR-3664-5p, hsa-miR-6785-5p, hsa-miR-525-5p,
hsa-miR-4648, hsa-miR-759, hsa-miR-4513, hsa-miR-376a-5p, hsa-miR-299-3p, hsa-miR-7851-3p, hsa-miR-1228-5p, hsa-miR-613, hsa-miR-450b-3p, hsa-miR-4659b-3p, hsa-miR-2392, hsa-miR-196a-5p, hsa-miR-500a-5p, hsa-miR-4731-5p, hsa-miR-7154-3p, hsa-miR-675-5p, hsa-miR-8061, hsa-miR-339-3p, hsa-miR-574-3p, hsa-miR-495-3p, hsa-miR-4772-5p, hsa-miR-3186-3p, hsa-miR-6773-3p, hsa-miR-193a-5p, hsa-miR-4666a-3p,
hsa-miR-662, hsa-miR-4312, hsa-miR-4696, hsa-miR-653-3p, hsa-miR-6722-5p, hsa-miR-3179, hsa-miR-6732-5p, hsa-miR-1244, hsa-miR-6728-5p, hsa-miR-139-5p, hsa-miR-6729-5p, hsa-miR-4478, hsa-miR-4669, hsa-miR-1912-3p, hsa-miR-485-5p, hsa-miR-627-3p, hsa-miR-4278, hsa-miR-4716-5p, hsa-miR-4480, hsa-miR-6771-5p, hsa-miR-875-5p, hsa-miR-7-5p, hsa-miR-8084, hsa-miR-432-3p, hsa-miR-641,
hsa-miR-4671-3p, hsa-miR-1247-3p, hsa-miR-6805-3p, hsa-miR-4277, hsa-miR-4799-5p, hsa-miR-6802-5p, hsa-miR-491-5p, hsa-miR-3139, hsa-miR-6851-5p, hsa-miR-212-3p, hsa-miR-6788-5p, hsa-miR-607, hsa-miR-6808-5p, hsa-miR-4496, hsa-miR-4701-5p, hsa-miR-4436b-3p, hsa-miR-587, hsa-miR-505-3p, hsa-miR-150-5p, hsa-miR-4423-5p, hsa-miR-6876-5p, hsa-miR-6866-3p, hsa-miR-16-5p, hsa-miR-1179, hsa-miR-769-3p,
hsa-miR-4757-3p, hsa-miR-603, hsa-miR-1227-5p, hsa-miR-4632-3p, hsa-miR-6758-5p, hsa-miR-4738-3p, hsa-miR-5192, hsa-miR-3135a, hsa-miR-7108-5p, hsa-miR-1298-5p, hsa-miR-5194, hsa-miR-466, hsa-miR-320b, hsa-miR-126-5p, hsa-miR-4679, hsa-miR-6808-3p, hsa-miR-615-3p, hsa-miR-3925-5p, hsa-miR-520a-3p, hsa-miR-199a-3p, hsa-miR-4268, hsa-miR-6884-3p, hsa-miR-590-5p, hsa-miR-515-5p, hsa-miR-4712-3p,
hsa-miR-4463, hsa-miR-4766-5p, hsa-miR-5590-5p, hsa-miR-6807-5p, hsa-miR-151b, hsa-miR-576-5p, hsa-miR-6504-3p, hsa-miR-7156-3p, hsa-miR-5571-5p, hsa-miR-4534, hsa-miR-6878-5p, hsa-miR-181c-3p, hsa-miR-3680-5p, hsa-miR-6131, hsa-miR-371a-3p, hsa-miR-6882-5p, hsa-miR-337-3p, hsa-miR-449c-5p, hsa-miR-3689b-3p, hsa-miR-519e-5p, hsa-miR-3685, hsa-miR-3154, hsa-miR-8062, hsa-miR-4470, hsa-miR-409-5p,
hsa-miR-5008-3p, hsa-miR-5682, hsa-miR-375-3p, hsa-miR-8056, hsa-miR-6804-3p, hsa-miR-218-2-3p, hsa-let-7b-3p, hsa-miR-508-3p, hsa-miR-6891-5p, hsa-miR-520b-3p, hsa-miR-5006-3p, hsa-miR-4306, hsa-miR-1301-3p, hsa-miR-146b-3p, hsa-miR-28-3p, hsa-miR-8064, hsa-miR-6812-5p, hsa-miR-3934-5p, hsa-miR-548c-3p, hsa-miR-6889-5p, hsa-miR-5681b, hsa-miR-6873-5p, hsa-miR-3147, hsa-miR-4783-5p, hsa-miR-5680,
hsa-miR-6803-5p, hsa-miR-4507, hsa-miR-378a-5p, hsa-miR-9-5p, hsa-miR-544b, hsa-miR-6756-5p, hsa-miR-4650-3p, hsa-miR-3129-5p, hsa-miR-1246, hsa-miR-1236-3p, hsa-miR-518d-5p, hsa-miR-93-3p, hsa-miR-3652, hsa-miR-6895-3p, hsa-miR-7162-5p, hsa-miR-7973, hsa-miR-6787-5p, hsa-miR-181b-2-3p, hsa-miR-3165, hsa-miR-5197-5p, hsa-miR-129-2-3p, hsa-miR-661, hsa-miR-6780a-5p, hsa-miR-3928-3p, hsa-miR-3140-3p,
hsa-miR-3136-5p, hsa-miR-6829-5p, hsa-miR-202-3p, hsa-miR-6738-5p, hsa-miR-4760-3p, hsa-miR-6126, hsa-miR-5186, hsa-miR-3180-3p, hsa-miR-7706, hsa-miR-10b-3p, hsa-miR-548ab, hsa-miR-619-5p, hsa-miR-1908-3p, hsa-miR-106b-3p, hsa-miR-548ba, hsa-miR-155-5p, hsa-miR-4506, hsa-miR-6882-3p, hsa-miR-33a-5p, hsa-miR-6751-5p, hsa-miR-4514, hsa-miR-6877-3p, hsa-miR-526b-5p, hsa-miR-3663-3p, hsa-miR-4464,
hsa-miR-3148, hsa-miR-4680-5p, hsa-miR-6789-5p, hsa-miR-4681, hsa-miR-433-3p, hsa-miR-6865-5p, hsa-miR-3658, hsa-miR-3937, hsa-miR-2115-3p, hsa-miR-500b-5p, hsa-miR-510-5p, hsa-miR-516b-3p, hsa-miR-5590-3p, hsa-miR-181d-5p, hsa-miR-1255b-5p, hsa-miR-513c-5p, hsa-miR-4293, hsa-miR-4741, hsa-miR-1296-5p, hsa-miR-4745-5p, hsa-miR-548h-3p, hsa-miR-627-5p, hsa-miR-4747-5p, hsa-miR-6805-5p, hsa-miR-378f,
hsa-miR-210-3p, hsa-miR-6853-3p, hsa-miR-4290, hsa-miR-522-3p, hsa-miR-570-5p, hsa-miR-1271-5p, hsa-miR-4768-5p, hsa-miR-542-5p, hsa-miR-4424, hsa-miR-302d-5p, hsa-miR-7849-3p, hsa-miR-4295, hsa-miR-1245a, hsa-miR-429, hsa-miR-4533, hsa-miR-6817-3p, hsa-miR-4261, hsa-miR-552-5p, hsa-let-7c-3p, hsa-miR-4432, hsa-miR-6791-3p, hsa-miR-8063, hsa-miR-3657, hsa-miR-877-3p, hsa-miR-4472,
hsa-miR-513b-5p, hsa-miR-4782-5p, hsa-miR-1825, hsa-miR-96-5p, hsa-miR-3915, hsa-miR-208a-5p, hsa-miR-100-3p, hsa-miR-5739, hsa-miR-1233-5p, hsa-miR-185-5p, hsa-miR-6842-5p, hsa-miR-4758-3p, hsa-miR-5688, hsa-miR-3121-3p, hsa-miR-3672, hsa-miR-6768-5p, hsa-miR-4721, hsa-miR-6848-5p, hsa-miR-137-3p, hsa-miR-1224-5p, hsa-miR-6848-3p, hsa-miR-3688-3p, hsa-miR-5187-5p, hsa-miR-219b-3p, hsa-miR-483-3p,
hsa-miR-519e-3p, hsa-miR-519c-3p, hsa-miR-200b-3p, hsa-miR-4632-5p, hsa-miR-1976, hsa-miR-3130-5p, hsa-miR-671-3p, hsa-miR-559, hsa-miR-548an, hsa-miR-6513-5p, hsa-miR-215-5p, hsa-miR-140-5p, hsa-miR-7113-3p, hsa-miR-6889-3p, hsa-miR-4755-5p, hsa-miR-4652-5p, hsa-miR-3134, hsa-miR-4700-3p, hsa-miR-6073, hsa-miR-5692b, hsa-miR-4783-3p, hsa-miR-6855-5p, hsa-miR-5010-5p, hsa-miR-1471, hsa-miR-548a-5p,
hsa-miR-6884-5p, hsa-miR-648, hsa-miR-6858-3p, hsa-miR-296-3p, hsa-miR-4672, hsa-miR-943, hsa-miR-18b-5p, hsa-miR-8055, hsa-miR-4793-5p, hsa-miR-3922-3p, hsa-miR-23a-5p, hsa-miR-4256, hsa-miR-4761-3p, hsa-miR-3978, hsa-miR-1275, hsa-miR-1206, hsa-miR-5589-5p, hsa-miR-548m, hsa-miR-329-5p, hsa-miR-4320, hsa-miR-4756-3p, hsa-miR-6860, hsa-miR-6500-3p, hsa-miR-548k, hsa-miR-6846-3p,
hsa-miR-520e-3p, hsa-miR-4500, hsa-miR-509-3-5p, hsa-miR-6811-5p, hsa-miR-3606-5p, hsa-miR-4697-3p, hsa-miR-3142, hsa-miR-4775, hsa-miR-4302, hsa-miR-29b-3p, hsa-miR-4666b, hsa-miR-30a-5p, hsa-miR-325, hsa-miR-3065-5p, hsa-miR-550b-2-5p, hsa-miR-3616-3p, hsa-miR-150-3p, hsa-miR-513a-5p, hsa-miR-135a-5p, hsa-miR-595, hsa-miR-761, hsa-miR-567, hsa-miR-873-5p, hsa-miR-891a-3p, hsa-miR-589-5p,
hsa-miR-4704-3p, hsa-miR-3616-5p, hsa-miR-568, hsa-miR-371b-5p, hsa-miR-1237-3p, hsa-miR-548g-3p, hsa-miR-15a-3p, hsa-miR-4501, hsa-miR-22-5p, hsa-miR-4272, hsa-miR-616-5p, hsa-miR-2115-5p, hsa-miR-367-3p, hsa-miR-608, hsa-miR-6515-3p, hsa-miR-302a-3p, hsa-miR-639, hsa-miR-6755-5p, hsa-miR-301a-3p, hsa-miR-6813-3p, hsa-miR-6748-3p, hsa-miR-19a-5p, hsa-miR-885-5p, hsa-miR-19a-3p, hsa-miR-876-3p,
hsa-miR-4691-5p, hsa-miR-520g-3p, hsa-miR-377-5p, hsa-miR-520g-5p, hsa-miR-616-3p, hsa-miR-3927-5p, hsa-miR-106b-5p, hsa-miR-659-3p, hsa-miR-145-5p, hsa-miR-204-5p, hsa-miR-4999-5p, hsa-miR-134-3p, hsa-miR-3190-3p, hsa-miR-6128, hsa-miR-3152-3p, hsa-miR-6747-3p, hsa-miR-509-5p, hsa-miR-6749-3p, hsa-miR-421, hsa-miR-5690, hsa-miR-8057, hsa-miR-7112-3p, hsa-miR-214-5p, hsa-miR-215-3p, hsa-miR-940,
hsa-miR-6509-3p, hsa-miR-4287, hsa-miR-889-5p, hsa-miR-300, hsa-miR-3145-5p, hsa-miR-6841-5p, hsa-miR-3910, hsa-miR-186-3p, hsa-miR-3977, hsa-miR-30e-5p, hsa-miR-4743-3p, hsa-miR-4537, hsa-miR-29a-3p, hsa-miR-6842-3p, hsa-miR-3622b-3p, hsa-miR-4520-3p, hsa-miR-1226-3p, hsa-miR-1197, hsa-miR-3913-5p, hsa-miR-196b-3p, hsa-miR-4649-3p, hsa-miR-544a, hsa-miR-6734-3p, hsa-miR-6818-5p, hsa-miR-4797-3p,
hsa-miR-5000-3p, hsa-miR-3936, hsa-miR-3190-5p, hsa-miR-6739-5p, hsa-miR-5580-3p, hsa-miR-885-3p, hsa-miR-7974, hsa-miR-5189-3p, hsa-miR-7109-3p, hsa-miR-185-3p, hsa-miR-6088, hsa-miR-7-2-3p, hsa-miR-6127, hsa-miR-148a-3p, hsa-miR-513b-3p, hsa-miR-765, hsa-miR-6757-5p, hsa-miR-376a-3p, hsa-miR-28-5p, hsa-miR-6854-3p, hsa-miR-7109-5p, hsa-miR-889-3p, hsa-miR-4804-3p, hsa-miR-20a-3p, hsa-miR-6086,
hsa-miR-3614-3p, hsa-miR-3191-5p, hsa-miR-513a-3p, hsa-miR-6779-5p, hsa-miR-383-5p, hsa-miR-6824-3p, hsa-miR-7704, hsa-miR-7852-3p, hsa-miR-4670-3p, hsa-miR-1306-3p, hsa-miR-942-3p, hsa-miR-6512-3p, hsa-miR-93-5p, hsa-miR-4715-5p, hsa-miR-4638-5p, hsa-miR-655-5p, hsa-miR-4252, hsa-miR-6754-5p, hsa-miR-4316, hsa-miR-6732-3p, hsa-miR-92b-3p, hsa-miR-590-3p, hsa-miR-203a-5p, hsa-miR-4673, hsa-miR-19b-2-5p,
hsa-miR-4703-3p, hsa-miR-5586-3p, hsa-miR-562, hsa-miR-3689e, hsa-miR-7-1-3p, hsa-miR-27b-5p, hsa-miR-519c-5p, hsa-miR-4486, hsa-miR-6890-5p, hsa-miR-3674, hsa-miR-4255, hsa-miR-8080, hsa-miR-4282, hsa-miR-4438, hsa-miR-4492, hsa-miR-218-1-3p, hsa-miR-518c-3p, hsa-miR-6514-5p, hsa-miR-6815-5p, hsa-miR-4517, hsa-miR-769-5p, hsa-miR-204-3p, hsa-miR-522-5p, hsa-miR-15a-5p, hsa-miR-30c-5p,
hsa-miR-212-5p, hsa-miR-26a-5p, hsa-miR-5582-5p, hsa-miR-4286, hsa-miR-654-5p, hsa-miR-6792-5p, hsa-miR-1183, hsa-miR-924, hsa-miR-10b-5p, hsa-miR-636, hsa-miR-4716-3p, hsa-miR-488-5p, hsa-miR-3926, hsa-miR-504-5p, hsa-miR-3914, hsa-miR-6759-3p, hsa-miR-6500-5p, hsa-miR-206, hsa-miR-658, hsa-miR-5681a, hsa-miR-944, hsa-miR-378a-3p, hsa-miR-5579-5p, hsa-miR-190a-3p, hsa-miR-5011-3p,
hsa-miR-26b-3p, hsa-miR-3688-5p, hsa-miR-3667-3p, hsa-miR-3686, hsa-miR-1231, hsa-miR-518e-5p, hsa-miR-4467, hsa-miR-6758-3p, hsa-miR-584-5p, hsa-miR-384, hsa-miR-6878-3p, hsa-miR-3143, hsa-miR-497-3p, hsa-miR-4779, hsa-miR-4662a-5p, hsa-miR-6133, hsa-miR-4693-5p, hsa-miR-1287-5p, hsa-miR-216a-5p, hsa-miR-4512, hsa-miR-370-3p, hsa-miR-6828-3p, hsa-miR-4524a-5p, hsa-miR-4720-3p, hsa-miR-6858-5p,
hsa-miR-3173-3p, hsa-miR-4699-5p, hsa-miR-1264, hsa-miR-4718, hsa-miR-6089, hsa-miR-622, hsa-miR-5006-5p, hsa-miR-4446-3p, hsa-miR-34b-5p, hsa-miR-6820-3p, hsa-miR-2467-5p, hsa-miR-136-5p, hsa-miR-548b-3p, hsa-miR-887-3p, hsa-miR-4795-5p, hsa-miR-6165, hsa-miR-1322, hsa-miR-6859-3p, hsa-miR-17-5p, hsa-miR-193b-3p, hsa-miR-330-5p, hsa-miR-1266-5p, hsa-miR-3678-5p, hsa-miR-8052, hsa-miR-302b-3p,
hsa-miR-4713-5p, hsa-miR-2276-5p, hsa-miR-6753-5p, hsa-miR-5691, hsa-miR-8079, hsa-miR-7155-5p, hsa-miR-643, hsa-miR-3120-3p, hsa-miR-4664-5p, hsa-miR-548az-3p, hsa-miR-1258, hsa-miR-374a-3p, hsa-miR-187-5p, hsa-miR-939-3p, hsa-miR-7113-5p, hsa-miR-4717-5p, hsa-miR-4732-5p, hsa-miR-126-3p, hsa-miR-4692, hsa-miR-3648, hsa-miR-4722-5p, hsa-miR-548ar-3p, hsa-miR-4723-3p, hsa-miR-33a-3p, hsa-miR-520d-3p,
hsa-miR-6845-3p, hsa-miR-371a-5p, hsa-miR-875-3p, hsa-miR-371b-3p, hsa-miR-1288-3p, hsa-miR-3155b, hsa-miR-6074, hsa-miR-1468-3p, hsa-miR-6793-5p, hsa-miR-5089-3p, hsa-miR-449b-3p, hsa-miR-4778-5p, hsa-miR-4433b-3p, hsa-miR-5008-5p, hsa-miR-6821-3p, hsa-miR-8066, hsa-miR-506-5p, hsa-miR-324-3p, hsa-miR-145-3p, hsa-miR-450a-1-3p, hsa-miR-6130, hsa-miR-3973, hsa-miR-3660, hsa-miR-17-3p, hsa-miR-664a-3p,
hsa-miR-6082, hsa-miR-573, hsa-miR-1249-3p, hsa-miR-548ai, hsa-miR-4676-5p, hsa-miR-498-5p, hsa-miR-4474-3p, hsa-miR-4476, hsa-miR-3922-5p, hsa-miR-8060, hsa-miR-656-3p, hsa-miR-519d-3p, hsa-miR-8053, hsa-miR-5695, hsa-miR-1910-3p, hsa-miR-4483, hsa-miR-6743-5p, hsa-miR-548ao-5p, hsa-miR-5087, hsa-miR-4658, hsa-miR-7162-3p, hsa-miR-5002-3p, hsa-miR-4640-5p, hsa-miR-2116-5p, hsa-miR-4291,
hsa-miR-200c-3p, hsa-miR-4300, hsa-miR-92a-2-5p, hsa-miR-6885-3p, hsa-miR-302f, hsa-miR-4646-5p, hsa-miR-1304-3p, hsa-miR-27b-3p, hsa-miR-6759-5p, hsa-miR-575, hsa-miR-1182, hsa-miR-548f-3p, hsa-miR-133b, hsa-miR-6854-5p, hsa-miR-542-3p, hsa-miR-1-5p, hsa-miR-1251-5p, hsa-miR-3612, hsa-miR-200a-3p, hsa-miR-3152-5p, hsa-miR-1238-3p, hsa-miR-4689, hsa-miR-195-3p, hsa-miR-642b-3p, hsa-miR-7157-3p,
hsa-miR-107, hsa-miR-3175, hsa-miR-4638-3p, hsa-miR-3942-3p, hsa-miR-6836-3p, hsa-miR-2277-3p, hsa-miR-543, hsa-miR-1193, hsa-miR-6733-3p, hsa-miR-4711-5p, hsa-miR-3074-3p, hsa-miR-196a-3p, hsa-miR-3681-3p, hsa-miR-151a-3p, hsa-miR-5190, hsa-miR-1278, hsa-miR-34c-5p, hsa-miR-4436a, hsa-miR-103a-2-5p, hsa-miR-6819-3p, hsa-miR-1343-3p, hsa-miR-5088-5p, hsa-miR-6741-3p, hsa-miR-4786-5p, hsa-miR-5698,
hsa-miR-3184-5p, hsa-miR-4769-5p, hsa-miR-410-5p, hsa-miR-339-5p, hsa-miR-8067, hsa-miR-3124-3p, hsa-miR-5697, hsa-miR-505-5p, hsa-miR-3187-3p, hsa-miR-362-5p, hsa-miR-138-5p, hsa-miR-5787, hsa-miR-598-5p, hsa-miR-758-3p, hsa-miR-4650-5p, hsa-miR-6838-5p, hsa-miR-518a-5p, hsa-miR-4715-3p, hsa-miR-4497, hsa-miR-605-3p, hsa-miR-6717-5p, hsa-miR-200a-5p, hsa-miR-6777-3p, hsa-miR-519a-5p
